# dynein axonemal particle

Organism: Rattus norvegicus
Source: Gene Ontology annotations
Aspect: cellular component
Evidence codes: IBA biological aspect of ancestor; IEA electronic annotation; ISO sequence orthology; ISS sequence or structural similarity

An aggregation of axonemal dyneins, their specific assembly factors, and broadly-acting chaperones that is located in the cytoplasm.

Genes annotated directly (5):
- Dnaaf5 (dynein, axonemal, assembly factor 5): located in, ISO
- Dnai1 (dynein, axonemal, intermediate chain 1): located in, ISS; IEA; ISO
- Ruvbl2 (RuvB-like AAA ATPase 2): located in, IEA
- Dnaaf8 (dynein axonemal assembly factor 8): is active in, IBA | located in, ISS; IEA; ISO
- Dnaaf10 (dynein axonemal assembly factor 10): located in, IEA

Genes annotated directly: located in, ISS; IEA (12):
- Dnaaf3 (dynein, axonemal, assembly factor 3)
- Spag1 (sperm associated antigen 1)
- Dnai2 (dynein, axonemal, intermediate chain 2)
- Dnali1 (dynein, axonemal, light intermediate chain 1)
- Dnai4 (dynein axonemal intermediate chain 4)
- Stip1 (stress-induced phosphoprotein 1)
- Zmynd10 (zinc finger, MYND-type containing 10)
- Dnaaf4 (dynein axonemal assembly factor 4)
- Dnaaf2 (dynein, axonemal, assembly factor 2)
- Wdr18 (WD repeat domain 18)
- Ruvbl1 (RuvB-like AAA ATPase 1)
- Hsp90ab1 (heat shock protein 90 alpha family class B member 1)

Identifier: GO:0120293
Parent terms: is a intracellular membraneless organelle; part of cytoplasm
